GO term: phosphatidylcholine catabolic process
Species: Saccharomyces cerevisiae S288C
Database: Gene Ontology annotations
Description: The chemical reactions and pathways resulting in the breakdown of phosphatidylcholines, any of a class of glycerophospholipids in which the phosphatidyl group is esterified to the hydroxyl group of choline.
Identifier: GO:0034638
Synonyms: phosphatidylcholine breakdown; phosphatidylcholine catabolism; phosphatidylcholine degradation
Parent terms: is a phosphatidylcholine metabolic process; is a glycerophospholipid catabolic process
Aspect: biological process
Evidence codes: IMP mutant phenotype

Genes annotated directly (1):
- NTE1 (lysophospholipase): involved in, IMP PMID:15044461
